GO term: sinus venosus morphogenesis
Species: Canis lupus familiaris
Database: Gene Ontology annotations
Description: The process in which the sinus venosus is generated and organized. The sinus venosus is a heart chamber attached to the atrium on the venous side of the embryonic heart.
Identifier: GO:0003236
Parent terms: is a cardiac chamber morphogenesis; part of sinus venosus development
Aspect: biological process
Evidence codes: IEA electronic annotation

Genes annotated directly (1):
- MESP1 (mesoderm posterior bHLH transcription factor 1): involved in, IEA
